Organism: Drosophila melanogaster
Source: Gene Ontology annotations
Aspect: biological process
Evidence codes: IBA biological aspect of ancestor; IEA electronic annotation; IMP mutant phenotype

Genes annotated directly (7):
- tws (twins): involved in, IMP PMID:8382567
- Cdc16 (Cell division cycle 16): involved in, IMP PMID:17576797
- APC4 (Anaphase Promoting Complex subunit 4): involved in, IEA
- Spindly (spindly): involved in, IMP PMID:17576797
- rod (rough deal): involved in, IMP PMID:25616898
- vih (vihar): involved in, IBA
- Dhc64C (Dynein heavy chain 64C): involved in, IMP PMID:17576797

Further genes annotated to more specific terms (19):
mad2, Chro, CG15237, Invadolysin, Bub1, CG3793, Mad1, lmgA, Mps1, BubR1, sgg, APC7, ida, Zw10, Mgtor, Lis-1, Bub3, Zwilch, Cdc23

GO term: regulation of mitotic metaphase/anaphase transition
Any process that modulates the frequency, rate or extent of the cell cycle process in which a cell progresses from metaphase to anaphase during mitosis, triggered by the activation of the anaphase promoting complex by Cdc20/Sleepy homolog which results in the degradation of Securin.
Identifier: GO:0030071
Parent terms: is a regulation of mitotic cell cycle phase transition; is a regulation of metaphase/anaphase transition of cell cycle
Regulates: regulates metaphase/anaphase transition of mitotic cell cycle
Child terms with annotated genes: negative regulation of mitotic metaphase/anaphase transition (12); positive regulation of mitotic metaphase/anaphase transition (9); regulation of mitotic cell cycle spindle assembly checkpoint (4)
